# NCOA1 (nuclear receptor coactivator 1)

Organism: Homo sapiens
Source: ChEA3 tissue library, pancreas
Content: genes co-expressed with the factor in samples of this tissue

Co-expressed genes (300):
AFF1, ARHGEF12, TAB2, KAT6A, BRAF, SEC24B, SETBP1, DENND4A, WAC, BICRAL, SOS1, LATS1, USF3, PXK, HIVEP2, KMT2C, SETD2, SENP6, FOXN3, PCM1, TRIM33, GPRIN3, VEZF1, ANKRD17, PDS5B,
EIF4E3, PARP8, ASH1L, MAP2, XRN1, SIK3, CCSER2, KDM7A, SH3BP5, TOX, HELZ, PRDM2, YLPM1, MARF1, TET2, APC, MTSS1, MFSD6, PHC3, RFX7, NUDT3, GNAQ, SOS2, CEP68, ZC3H6,
BCOR, ATXN7, EP300, MEF2A, PRR14L, SCMH1, HIVEP1, RPRD2, EPB41L3, INO80D, ZNF641, PHF21A, SYNJ1, SOX5, MAP1B, USP34, ZFP28, HIPK2, RUNX1T1, ELL2, GATAD2B, ZCCHC2, KCND3, ZFP3, CNOT4,
COBLL1, NIPBL, HIPK1, MBD5, PHF3, FOXO1, LRRC37A16P, RASSF5, ZNF175, SATB1, MYO5A, EIF4G3, SLC8A3, SMARCA2, NR3C2, USP15, IDS, RASGRP1, FRS2, CDC42SE2, RAP1A, LRRC4, PIK3C3, BRAP, WDFY3,
MAP3K2, STAT4, UTP3, YY1AP1, TMOD1, CBLB, DPP8, MYCBP2, BRD10, RICTOR, RAB27A, OTUD4, KLF7, CYFIP2, SLAIN2, PIAS1, ELK4, SEC24D, ATOSA, FRY, ETV6, NR2C2, IKZF4, EIF4ENIF1, PDZD8,
PUM2, ZNF275, CLOCK, RGS7, GRK3, RIPK1, LCOR, MAPRE2, RNF111, MBD2, AAK1, FKBP5, FAM117B, PELI2, INVS, JAZF1, SSH2, GAB1, CLIP3, MAML3, AKAP11, TAOK1, JAK1, HNRNPRP1, EPC2,
PDK3, TACC1, NLK, NUP214, ATG2B, NCOA6, GAB2, SIN3A, SNRK, GPR75, HIPK3, ZNF800, CREB3L2, EPS15, CREBRF, SMG7, ANKRD13A, UBE2D3, WNK1, UBE2J1, VPS13A, CNOT6L, SHOC2, ARHGEF3, PCGF5,
MPP7, REV3L, UBR3, EMSY, SMAD1, ARL15, ENAM, RAB22A, TNKS, LONRF2, GIGYF2, RP11-382B18.5, AFF4, FAM167A, PPP2R2B, ITSN2, RP11-427P5.3, USP25, RNF150, ZNF407, GOLGA1, ELF1, ITPR1, ARFGEF1, NMNAT2,
AFTPH, TMOD2, DCAF10, NPM1P30, RAPGEF4, NAV1, PTH2R, STXBP1, RFKP1, TPM3P1, PCDHGA7, PPM1A, DSCAM, TECTA, JMJD1C, SERTM1, MTMR3, MXD1, PGR, KLF12, IRAK4, RC3H1, MTMR10, KDM4C, MED13,
RAB2B, DTNA, PLEKHM3, ST8SIA3, KCTD9P5, MORF4L1P1, TBC1D30, PCLO, GIT2, SMAP2, RP11-927P21.12, CERKL, PBX3, CEP120, BACH2, FNIP2, FHIP2A, SPRED3, ATXN1, CRTC3, RP11-274B21.1, ZNF571, RNF38, MTCYBP3, SGMS1,
MTND4LP16, CTTNBP2, MAP1A, GPR135, IL6ST, RPL12P20, MARCHF8, MED13L, ATMIN, CBLL1, LIN54, SAMD3, RBM33, BLTP1, JAKMIP2, AKT3, KCNAB1, HECW2, GSK3B, LRRFIP2, CDC14A, KANSL1, LMO2, NSD3, ARMCX4,
RSBN1, SPEN, ABCB4, UBQLN2, RPS6KA3, FBXO25, ZNF318, NHLRC2, ZNF33A, TMEM170B, DNAJC6, RPS29P24, XPR1, WDR7, STAM2, CACNA1D, TCP11L2, ZBTB14, OCLM, ERC1, ARID2, SNAP29, KLF3, RCAN3, RP11-50E11.2
